Compound: dimethyl sulfoxide
Species: Homo sapiens
Database: DSigDB
Evidence: approved drug, PubChem bioassay activity

Targets (1):
- NFE2L2 (NFE2 like bZIP transcription factor 2): Ratio Potency (uM) 61.1306 uM
